Relations of Homo sapiens FBXO28 in curated interaction databases, through Pathway Commons

FBXO28 interacts with AGGF1 (IntAct/BioGRID) [PMID 32296183]; ANGPT2 (IntAct/BioGRID) [PMID 28514442, 33961781]; ANGPTL3 (IntAct/BioGRID) [PMID 28514442, 33961781]; ARHGEF6 (IntAct/BioGRID) [PMID 28514442, 32203420, 33961781]; ARHGEF7 (IntAct/BioGRID) [PMID 28514442, 33961781]; BLOC1S6 (BioGRID) [PMID 33961781]; BRAP (IntAct) [PMID 25820252]; CAPZB (BioGRID) [PMID 33961781]; CAVIN1 (IntAct/BioGRID) [PMID 28514442, 32296183, 33961781]; CCBE1 (BioGRID) [PMID 33961781]; CCDC89 (IntAct/BioGRID) [PMID 28514442, 33961781]; CKAP4 (IntAct/BioGRID) [PMID 28514442, 33961781, 35271311]; CLEC11A (IntAct/BioGRID) [PMID 26186194, 28514442, 33961781]; CLEC4F (BioGRID) [PMID 33961781]; CLEC4G (BioGRID) [PMID 33961781]; CSNK2A1 (BioGRID) [PMID 27754753]; CTNNA3 (IntAct/BioGRID) [PMID 32296183]; CUL1 (BioGRID) [PMID 27754753, 29103612, 31678254, 36115843]; DCTN2 (IntAct/BioGRID) [PMID 26186194, 28514442, 33961781]; EGFL8 (IntAct/BioGRID) [PMID 26186194, 28514442, 33961781]; EMILIN1 (IntAct/BioGRID) [PMID 28514442, 32296183, 33961781]; EMILIN3 (IntAct/BioGRID) [PMID 32296183]; EML1 (IntAct/BioGRID) [PMID 28514442, 33961781]; EML4 (IntAct/BioGRID) [PMID 28514442, 33961781]; ESR1 (IntAct/BioGRID) [PMID 31527615].
FBXO28 interacts with EXOC7 (IntAct/BioGRID) [PMID 32296183]; FAM81A (BioGRID) [PMID 33961781]; FGFR1OP2 (BioGRID) [PMID 33961781]; GCC1 (IntAct/BioGRID) [PMID 32296183]; GIT1 (IntAct/BioGRID) [PMID 28514442, 33961781]; GIT2 (IntAct/BioGRID) [PMID 28514442, 33961781]; GK (BioGRID) [PMID 21988832]; GOLGA2 (IntAct/BioGRID) [PMID 21516116, 25416956, 32296183]; GOLGA6L9 (IntAct/BioGRID) [PMID 32296183]; GOPC (IntAct/BioGRID) [PMID 28514442, 33961781]; H1-0 (BioGRID) [PMID 35271311]; H2BC21 (BioGRID) [PMID 35271311]; H4C1 (BioGRID) [PMID 30804502]; H4C11 (BioGRID) [PMID 30804502]; H4C12 (BioGRID) [PMID 30804502]; H4C13 (BioGRID) [PMID 30804502]; H4C14 (BioGRID) [PMID 30804502]; H4C15 (BioGRID) [PMID 30804502]; H4C16 (BioGRID) [PMID 30804502]; H4C2 (BioGRID) [PMID 30804502]; H4C3 (BioGRID) [PMID 30804502]; H4C4 (BioGRID) [PMID 30804502]; H4C5 (BioGRID) [PMID 30804502]; H4C6 (BioGRID) [PMID 30804502]; H4C8 (BioGRID) [PMID 30804502].
FBXO28 interacts with H4C9 (BioGRID) [PMID 30804502]; HIF1A (BioGRID) [PMID 36115843]; HMGN5 (BioGRID) [PMID 35271311]; HOMER1 (IntAct/BioGRID) [PMID 26186194, 28514442, 33961781]; HOMER3 (IntAct/BioGRID) [PMID 28514442, 32296183, 33961781]; HSF4 (BioGRID) [PMID 33961781]; HSP90AA1 (BioGRID) [PMID 22939624]; HSP90AB1 (IntAct) [PMID 22939624]; IKBIP (IntAct/BioGRID) [PMID 28514442, 33961781]; KPNA1 (BioGRID) [PMID 33961781]; KRT80 (BioGRID) [PMID 33961781]; LDHD (IntAct/BioGRID) [PMID 26496610]; LRRCC1 (IntAct/BioGRID) [PMID 28514442, 33961781]; LSMEM1 (BioGRID) [PMID 33961781]; LURAP1L (IntAct/BioGRID) [PMID 26186194, 28514442, 33961781]; LYN (BioGRID) [PMID 23503679]; MCM2 (BioGRID) [PMID 25963833]; MCUR1 (BioGRID) [PMID 32877691]; NCKIPSD (IntAct/BioGRID) [PMID 28514442, 33961781]; NEDD1 (IntAct/BioGRID) [PMID 26496610, 28514442, 33961781]; NLRP3 (IntAct/BioGRID) [PMID 26496610]; NUMA1 (BioGRID) [PMID 35271311]; NUP50 (IntAct/BioGRID) [PMID 26186194, 28514442, 33961781]; NUP58 (IntAct/BioGRID) [PMID 28514442, 33961781]; PAK1 (IntAct/BioGRID) [PMID 23455922, 28514442, 33961781].
FBXO28 interacts with PAK2 (IntAct/BioGRID) [PMID 26496610, 28514442, 33961781, 35271311]; PFDN4 (IntAct/BioGRID) [PMID 28514442, 33961781]; PFKFB4 (BioGRID) [PMID 36115843]; PLEKHF2 (IntAct/BioGRID) [PMID 25416956, 32296183]; PMF1 (IntAct/BioGRID) [PMID 28514442, 32296183, 33961781]; POC1B (IntAct/BioGRID) [PMID 28514442, 33961781]; PPP4R3A (IntAct/BioGRID) [PMID 26496610]; PSMB1 (BioGRID) [PMID 22939629]; PSMC3 (IntAct/BioGRID) [PMID 26186194, 28514442, 32296183, 33961781]; RAB11FIP4 (IntAct/BioGRID) [PMID 28514442, 33961781]; RASEF (BioGRID) [PMID 33961781]; RHOU (BioGRID) [PMID 31871319]; SDCBP2 (IntAct/BioGRID) [PMID 25416956, 32296183]; SH3KBP1 (IntAct/BioGRID) [PMID 28514442, 33961781]; SKP1 (IntAct/DIP/BioGRID) [PMID 20596027, 22632967, 25416956, 27705803, 27754753, 32296183 and 5 more]; SOX13 (BioGRID) [PMID 33961781]; SPAG5 (IntAct/BioGRID) [PMID 25416956]; STAU1 (BioGRID) [PMID 36232890]; STX1B (IntAct/BioGRID) [PMID 32296183]; STXBP4 (BioGRID) [PMID 33961781]; SUN1 (IntAct/BioGRID) [PMID 28514442, 33961781]; SYNGAP1 (BioGRID) [PMID 33961781]; TAX1BP3 (BioGRID) [PMID 33961781]; TCP10L (IntAct/BioGRID) [PMID 28514442, 33961781]; TEX28 (IntAct/BioGRID) [PMID 28514442, 33961781].
FBXO28 interacts with TEX28P1 (IntAct/BioGRID) [PMID 28514442, 33961781]; TEX28P2 (IntAct/BioGRID) [PMID 28514442, 33961781]; TGOLN2 (BioGRID) [PMID 35696571]; TMCC3 (IntAct/BioGRID) [PMID 28514442, 33961781]; TMED9 (BioGRID) [PMID 33961781]; TMEM266 (IntAct/BioGRID) [PMID 28514442, 33961781]; TOP2A (BioGRID) [PMID 27754753]; TRAF1 (IntAct/BioGRID) [PMID 25996949, 28514442, 33961781]; TRAF2 (IntAct/BioGRID/HPRD) [PMID 16189514, 28514442, 32296183, 33961781]; TRAF5 (IntAct/BioGRID) [PMID 28514442, 32296183, 33961781]; TRAF7 (IntAct/BioGRID) [PMID 28514442, 33961781]; TTC9C (BioGRID) [PMID 33961781]; VHL (BioGRID) [PMID 35205757]; VRK1 (BioGRID) [PMID 35271311]; ZNF7 (BioGRID) [PMID 33961781]; ZWINT (BioGRID) [PMID 26186194].
FBXO28 is in a complex with CUL1 (IntAct) [PMID 14681455, 15520277, 23776131, 34445249, 36115843]; RBX1 (IntAct) [PMID 14681455, 15520277, 23776131, 34445249, 36115843]; SKP1 (IntAct) [PMID 14681455, 15520277, 23776131, 34445249, 36115843].